Disease: developmental and epileptic encephalopathy 92
Species: Drosophila melanogaster
Database: Alliance of Genome Resources disease annotations
Description: A developmental and epileptic encephalopathy characterized by onset of seizures in infancy or early childhood, global developmental delay and variable intellectual disability that has material basis in heterozygous mutation in the GABRB2 gene on chromosome 5q34.
Identifier: DOID:0080471
Synonyms: DEE92; IECEE2; infantile or early childhood epileptic encephalopathy 2
Parent terms: is a autosomal dominant disease; is a developmental and epileptic encephalopathy
Evidence codes: IEA electronic annotation

Associated genes (1):
- Lcch3 (Ligand-gated chloride channel homolog 3): implicated via orthology, IEA based on GABRB2 (Hsa)
